Gene list: mitochondrial DNA metabolic process
Species: Homo sapiens
Database: Harmonizome dataset GO Biological Process Annotations 2023
Description: The chemical reactions and pathways involving mitochondrial DNA. (Gene Ontology, GO_0032042)
Link: http://amigo.geneontology.org/amigo/term/GO_0032042
Set type: biological process
Association: gene-biological process associations from curated gene annotations
Measurement: association by literature curation

Genes (14):
- DNA2 (DNA replication helicase/nuclease 2)
- ENDOG (endonuclease G)
- LONP1 (lon peptidase 1, mitochondrial)
- MGME1 (mitochondrial genome maintenance exonuclease 1)
- PARP1 (poly(ADP-ribose) polymerase 1)
- POLG (DNA polymerase gamma, catalytic subunit)
- POLG2 (DNA polymerase gamma 2, accessory subunit)
- PRIMPOL (primase and DNA directed polymerase)
- RRM1 (ribonucleotide reductase catalytic subunit M1)
- RRM2B (ribonucleotide reductase regulatory TP53 inducible subunit M2B)
- SSBP1 (single stranded DNA binding protein 1)
- TEFM (transcription elongation factor, mitochondrial)
- TOP3A (DNA topoisomerase III alpha)
- TWNK (twinkle mtDNA helicase)
